abnormal basophil cell number
Mus musculus (genes given as human orthologs), Harmonizome dataset MPO Gene-Phenotype Associations

deviation of the count of the immature or mature forms of a granular leukocyte that in its mature form has an irregularly shaped, pale-staining nucleus that is partially constricted into two lobes, and with cytoplasm that contains coarse, bluish-black granules of variable size (Mammalian Phenotype Ontology, MP_0012442)

Link: http://www.informatics.jax.org/searches/Phat.cgi?id=MP:0012442
Set type: phenotype
Association: gene-phenotype associations from phenotyping studies of knockout mice
Measurement: association by various assays depending on phenotype

Genes (14):
- GADD45A (growth arrest and DNA damage inducible alpha)
- CPA3 (carboxypeptidase A3)
- ALOX15 (arachidonate 15-lipoxygenase)
- GPRC5C (G protein-coupled receptor class C group 5 member C)
- TBK1 (TANK binding kinase 1)
- LYN (LYN proto-oncogene, Src family tyrosine kinase)
- BMAL1 (basic helix-loop-helix ARNT like 1)
- ITGB2 (integrin subunit beta 2)
- IKZF1 (IKAROS family zinc finger 1)
- GALNT1 (polypeptide N-acetylgalactosaminyltransferase 1)
- KIT (KIT proto-oncogene, receptor tyrosine kinase)
- IL21R (interleukin 21 receptor)
- KISS1R (KISS1 receptor)
- IL4 (interleukin 4)
